Disease: Brachytelephalangic Chondrodysplasia Punctata
Species: Homo sapiens
Database: DisGeNET, all sources
UMLS: C1844853
Class: Disease or Syndrome

Score 0.3 or more (1):
ARSL

Score 0.1 to 0.3 (2):
EBP, NSDHL

Score below 0.1, mostly text-mined (4):
- PABX (pseudoautosomal boundary region, X-linked)
- STS (steroid sulfatase)
- BGLAP (bone gamma-carboxyglutamate protein)
- HTC2 (hypertrichosis 2 (generalized, congenital))
